NPW
Homo sapiens, miEAA, miRTarBase mature

microRNAs (5):
- hsa-miR-1290
- hsa-miR-6787-5p
- hsa-miR-3937
- hsa-miR-1908-5p
- hsa-miR-663a
